# cell development

Organism: Canis lupus familiaris
Source: Gene Ontology annotations
Aspect: biological process
Further genes annotated only to more specific terms: 1027
Evidence codes: IBA biological aspect of ancestor; IEA electronic annotation

The cellular developmental process in which a specific cell progresses from an immature to a mature state. Cell development start once cell commitment has taken place.

Genes annotated directly (1):
- ZFP42 (ZFP42 zinc finger protein): involved in, IBA

Genes annotated directly: involved in, IBA; IEA (8):
AXIN1, IRX3, LOC487079, LOC119870089, IRX6, AXIN2, IRX4, YY1

Genes annotated directly: involved in, IEA (13):
DLL4 FARP2 INHBA IRX1 IRX2 IRX5 MECP2 MEGF10 MET PROX2 SHH SMC2 TREM2

Identifier: GO:0048468
Parent terms: is a anatomical structure development; is a cellular developmental process; part of cell differentiation
Child terms with annotated genes: chondrocyte development (4); epithelial cell development (64); osteoblast development (4); germ cell development (175); programmed cell death involved in cell development (1); mesenchymal cell development (4); glial cell development (43); hemopoiesis (248); eosinophil differentiation (3); cell maturation (63); developmental cell growth (34); myoblast development (1); neuron development (435); stem cell development (43); muscle cell development (92); cardiac cell development (31); chorionic trophoblast cell development (1); establishment of blood-brain barrier (3); pigment cell development (2); renal interstitial fibroblast development (1); mesangial cell development (4); bone cell development (2); establishment of blood-retinal barrier (1)
